Phenotype: lethal (part 11 of 15)
Species: Drosophila melanogaster
Database: FlyBase phenotype annotations (phenotypic class, or the anatomical structure affected)
Description: A phenotype of a population that is the death of all animals in that population at some stage or stages prior to becoming a mature adult, where mature is defined as after adult stage A3 (FBdv:00006012).
Identifier: FBcv:0000351
Parent terms: is a increased mortality during development
Child terms with annotated genes: lethal - all die before end of P-stage (2703)
Aspect: phenotypic class
Further genes annotated only to more specific terms: 1184

Genes whose perturbation gives this phenotype, continued:
- toy: toy<2> (recessive); toy<2> (recessive) PMID:14170379; toy<2> (recessive) PMID:5569209; 12 more
- Lac: Lac<k11012b> (recessive) PMID:10471706; Lac<k11012b> (recessive)
- l(2)SH0489: l(2)SH0489<SH0489> (recessive)
- l(2)25Fb: l(2)25Fb<1> (recessive) PMID:6414883
- 2L4508: 2L4508<2L4508> (recessive) PMID:17603107
- l(2)25Ea: l(2)25Ea<1> (recessive) PMID:6414883
- l(3)L1231: l(3)L1231<S482> (recessive) PMID:22192913; l(3)L1231<L1231> (recessive) PMID:10471706; l(3)L1231<L1231> (recessive)
- Sam-S: Sams<MI08698-GFSTF.1> PMID:26102525; Sams<M6> (recessive) PMID:9613611; Sams<1> (recessive) PMID:9613611; 2 more
- TH1: TH1<A>
- l(2)31Eq: l(2)31Eq<unspecified> (recessive) PMID:8514131
- larp: larp<43> (recessive) PMID:12618403
- l(2)Co: l(2)Co<1> (recessive) PMID:3152053
- Tango14: Tango14<k00619> (recessive); Tango14<k00619> (recessive) PMID:10471706
- l(2)SH0217: l(2)SH0217<SH0217> (recessive)
- l(2)SH2292: l(2)SH2292<SH2292> (recessive)
- l(2)SH1898: l(2)SH1898<SH1898> (recessive)
- l(3)S001620a: l(3)S001620a<S001620a> (recessive)
- l(2)k07215: l(2)k07215<k07215> (recessive) PMID:10471706; l(2)k07215<k16009a> (recessive) PMID:10471706; l(2)k07215<k07215> (recessive)
- l(3)j9A5: l(3)j9A5<j9A5> (recessive) PMID:10471706; l(3)j9A5<j9A5> (recessive)
- l(3)neo2: l(3)neo2<1> (recessive) PMID:2830671
- l(3)S095814b: l(3)S095814b<S095814b> (recessive) PMID:9409831
- CadN: CadN<22S9> (recessive) PMID:15454540; CadN<42S13> (recessive) PMID:15454540
- Crk: Crk<dsRed> (recessive); Crk<KG00336> (recessive); Crk<E> PMID:39804955
- sll: sll<S024533b> (recessive) PMID:12853478; sll<7E18> (recessive) PMID:12853478
- l(2)40Aa: l(2)40Aa<A(2)3-5> (recessive) PMID:8582614
- stx (stuxnet): stx<PL77> (recessive) PMID:11744370
- l(2)44Fk: l(2)44Fk<ZS1.3> (recessive) PMID:10859168
- l(3)201.51: l(3)201.51<201.51>
- l(2)23CDc: l(2)23CDc<A14-4> (recessive); l(2)23CDc<A1-4> (recessive)
- fs(1)M56: fs(1)M56<1> (rescuable maternal effect)
- l(3)neo4: l(3)neo4<1> (recessive) PMID:2830671
- l(2)k01209: l(2)k01209<k08901a> (recessive); l(2)k01209<k01209> (recessive); l(2)k01209<k08901a> (recessive) PMID:10471706
- l(3)S144812: l(3)S144812<S144812> (recessive) PMID:9409831
- l(3)ry119: l(3)ry119<1> (recessive) PMID:1849859
- 2L1923: 2L1923<2L1923> (recessive) PMID:17603107
- bap: bap<208> PMID:8101173
- l(3)S091104: l(3)S091104<S091104> (recessive) PMID:9409831
- Rich: Rich<1> (recessive) PMID:21835342; Rich<2> (recessive) PMID:21835342
- l(3)93Cc: l(3)93Cc<1> (recessive) PMID:17246190
- l(3)04220: l(3)04220<j11E7> (recessive) PMID:10471706; l(3)04220<04220> (recessive) PMID:10471706; l(3)04220<j11E7> (recessive); 1 more
- l(1)4ACa: l(1)4ACa<12-66> (recessive)
- seq: seq<vr5-48> (recessive) PMID:9668104; seq<vr5-5> (recessive) PMID:3143621; seq<vr5-48> (recessive) PMID:3143621; 2 more
- Liprin-alpha: Liprin-α<1> PMID:16864799
- l(1)10Al: l(1)10Al<V147>
- l(1)02: l(1)02<26> (recessive); l(1)02<02> (recessive)
- l(3)00281: l(3)00281<00281> (recessive) PMID:10471706; l(3)00281<00281> (recessive) PMID:8978055
- l(2)SH0441: l(2)SH0441<SH0441> (recessive)
- l(1)6DEa: l(1)6DEa<1-80> (recessive)
- l(3)S085208: l(3)S085208<S085208> (recessive) PMID:9409831
- l(2)SH0991: l(2)SH0991<SH0991> (recessive)
- Scarred: Scarred<1> (recessive)
- l(2)SH2098: l(2)SH2098<SH2098> (recessive)
- blot: blot<01658> (germline clone, non-rescuable maternal effect) PMID:10433833; blot<M55> (larval stage) PMID:10433833; blot<01658> (larval stage) PMID:10433833; 2 more
- Vps36: Vps36<L5212> (recessive); Vps36<L5212> (recessive) PMID:10471706
- S(CycE[JP])2.13 (S(CycE[JP])2.13): S(CycE<JP>)2.13<55S2> (recessive) PMID:15454540; S(CycE<JP>)2.13<42S14> (recessive) PMID:15454540; S(CycE<JP>)2.13<66S4> (recessive) PMID:15454540
- Mitf: Mitf<A> PMID:39804955; Mitf<C> PMID:39804955
- l(3)neo43: l(3)neo43<1> (recessive) PMID:11901121; l(3)neo43<1> (recessive) PMID:2830671; l(3)neo43<1> (recessive) PMID:10471706
- CG31224: CG31224<c00083> (recessive) PMID:14981521
- l(3)S095714b: l(3)S095714b<S095714b> (recessive) PMID:9409831
- CG7488: CG7488<LA00990> (recessive)
- nrm: nrm<165> (recessive) PMID:28306121; nrm<48> (recessive) PMID:8398154; nrm<48> (recessive) PMID:28306121; 1 more
- l(2)k11021: l(2)k11021<k11021> (recessive)
- l(2)SH1949: l(2)SH1949<SH1949> (recessive)
- l(2)F42: l(2)F42<unspecified>
- fliK: fliK<1> (heat sensitive); fliK<6>; fliK<9>; 1 more
- bou (boudin): bou<6> (recessive) PMID:17246118; bou<PG147> (recessive) PMID:11744370; bou<9> (recessive) PMID:17246118; 6 more
- l(2)k10411: l(2)k10411<k10411> (recessive); l(2)k10411<k10427> (recessive); l(2)k10411<k10411> (recessive) PMID:10471706
- l(3)L0499: l(3)L0499<L0499> (recessive) PMID:10471706; l(3)L0499<L0499> (recessive)
- mib1: mib1<3> (recessive) PMID:8601490; mib1<L53> (first instar larval stage) PMID:15930117
- l(3)rM060: l(3)rM060<rM060> (recessive)
- l(2)SH0723: l(2)SH0723<SH0723> (recessive)
- DTD45.11: DTD45.11<45.11> (recessive) PMID:11156991
- psidin: psidin<1> (recessive) PMID:11560896; psidin<55D4> PMID:21406550; psidin<85D1> PMID:21406550
- l(1)CP7: l(1)CP7<1> (recessive)
- l(3)neo59: l(3)neo59<1> (recessive) PMID:2830671
- E(gl)2G (Enhancer of glass 2G): E(gl)2G<SC1> (recessive) PMID:8846898
- scny: scny<02331> (recessive) PMID:19217892; scny<02331> (recessive) PMID:9584098; scny<02331> (recessive); 4 more
- DCTN5-p25: DCTN5-p25<5> (recessive) PMID:115744; DCTN5-p25<4> (recessive) PMID:115744; DCTN5-p25<c02174> (recessive); 2 more
- l(2)CA8: l(2)CA8<PA4> (recessive); l(2)CA8<HG15> (recessive)
- ATPsynG: ATPsynG<06225> (recessive); ATPsynG<06225> (recessive) PMID:10471706
- 2L3642: 2L3642<2L3642> (recessive) PMID:17603107
- l(2)SH0843: l(2)SH0843<SH0843> (recessive)
- l(2)k13506: l(2)k13506<k13506> (recessive)
- mir-279: mir-279<ex36> PMID:22305007; mir-279<ex117> (recessive) PMID:25535920; mir-279<S096207> (recessive)
- l(2)k05103: l(2)k05103<k05103> (recessive)
- l(3)93Bb: l(3)93Bb<5> (recessive) PMID:17246190; l(3)93Bb<6> (recessive) PMID:17246190; l(3)93Bb<4> (recessive) PMID:17246190; 4 more
- E(gl)2B: E(gl)2B<SC1> (recessive) PMID:8846898
- H: H<25> (recessive) PMID:1419850; H<2> (recessive) PMID:1419850; H<2> (recessive) PMID:28305413; 39 more
- l(1)A33.3: l(1)A33.3<A33.3> (recessive) PMID:1379333
- Arp10: Arp10<PL101> (recessive) PMID:11744370
- SkpA (SKP1-related A): SkpA<G0037> (larval stage); SkpA<G0389> (recessive); SkpA<G0109> (recessive); 6 more
- l(3)S022231b: l(3)S022231b<S022231b> (recessive); l(3)S022231b<S022231b> (recessive) PMID:9409831
- l(1)2Cg: l(1)2Cg<V24> (recessive) PMID:2834265
- Bicra: Bicra<MI14493> PMID:33232675; Bicra<MB00611> PMID:33232675; Bicra<MI03400-GFSTF.1> PMID:33232675
- scnt: scnt<1> (recessive) PMID:16415365
- Rrp45: Rrp45<PL43> (recessive) PMID:11744370
- l(2)02438: l(2)02438<02438> (recessive) PMID:9584098
- Stam: Stam<2L2896> (recessive) PMID:17603108; Stam<2L3297> (recessive) PMID:17603108
- l(2)SH1334: l(2)SH1334<SH1334> (recessive)
- l(2)28Ab: l(2)28Ab<1> PMID:2108904; l(2)28Ab<2> PMID:2108904
- PTP-ER: PTP-ER<XE12N> (recessive) PMID:8722784
- l(2)SH0850: l(2)SH0850<SH0850> (recessive)
- Reph: Reph<k16918> (recessive); Reph<k16918> (recessive) PMID:10471706
- RpS21: RpS21<k16814> (recessive) PMID:10022917; RpS21<k16814> (recessive) PMID:9491068; RpS21<k16814> (recessive) PMID:10471706; 6 more
- l(2)SH0444: l(2)SH0444<SH0444> (recessive)
- Taldo: tal<S011041> (recessive)
- l(4)102CDm: l(4)102CDm<1> (recessive) PMID:5569209
- l(3)j12B4: l(3)j12B4<j12B4> (recessive) PMID:10471706; l(3)j12B4<j12B4> (recessive)
- l(2)SH1353: l(2)SH1353<SH1353> (recessive)
- l(3)ry107: l(3)ry107<1> (recessive) PMID:1849859
- l(3)S051007a: l(3)S051007a<S051007a> (recessive); l(3)S051007a<S051007a> (recessive) PMID:9409831
- l(2)SH0133: l(2)SH0133<SH0133> (recessive)
- RnrL: RnrL<k06709> (recessive); RnrL<k13717a> (recessive); RnrL<A4B5> (recessive) PMID:21926302; 2 more
- l(2)SH1072: l(2)SH1072<SH1072> (recessive)
- Ant2: Ant2<G0126> (recessive); Ant2<G0386> (recessive); Ant2<G0247> (recessive)
- l(1)01: l(1)01<ts01> (recessive, heat sensitive)
- sro (shroud): sro<1> (recessive) PMID:20501590
- Hex-A: Hex-A<PG149> (recessive) PMID:11744370; Hex-A<PG167> (recessive) PMID:11744370; Hex-A<PG53> (recessive) PMID:11744370
- ER2-7B: ER2-7B<XE-2457> (recessive) PMID:8722784; ER2-7B<XE-2337> (recessive) PMID:8722784
- l(2)SH1550: l(2)SH1550<SH1550> (recessive)
- l(3)S027707: l(3)S027707<S027707> (recessive) PMID:9409831; l(3)S027707<S027707> (recessive)
- l(1)TK237: l(1)TK237<1> (recessive) PMID:1516819
- l(3)65ACf: l(3)65ACf<DD71> (recessive) PMID:7828848; l(3)65ACf<BB64> (recessive) PMID:7828848; l(3)65ACf<T8> (recessive) PMID:7828848; 5 more
- l(2)SH1426: l(2)SH1426<SH1426> (recessive)
- S(Sev-CycE)D16 (S(Sev-CycE)D16): S(Sev-CycE)D16<D16> (recessive) PMID:10790398
- Cadps: Cadps<BJ> (recessive) PMID:11516399; Cadps<BD> (recessive) PMID:11516399; Cadps<B> PMID:39804955; 1 more
- jeb: jeb<k05644> (recessive) PMID:10471706; jeb<k13306a> (recessive) PMID:10471706; jeb<-c1> (recessive) PMID:11701128; 3 more
- l(2)SH0201: l(2)SH0201<SH0201> (recessive)
- stnB: stnB<14> (recessive); stnB<14> (recessive) PMID:8462853; stnB<12> PMID:18436388
- l(2)39DEc: l(2)39DEc<D490> PMID:17249097
- CG43324: CG43324<Δ57.2> (recessive); CG43324<Δ57.2>
- l(1)XR49: l(1)XR49<XR49> (recessive)
- l(2)k08914: l(2)k08914<k08914> (recessive); l(2)k08914<k08917> (recessive); l(2)k08914<k08924> (recessive); 1 more
- nonA: nonA<211S12> PMID:8778301
- scrib: scrib<dt14> (recessive); scrib<dt12> (recessive); scrib<c00119> (recessive) PMID:14981521; 10 more
- l(2)SH1522: l(2)SH1522<SH1522> (recessive)
- l(2)SH0152: l(2)SH0152<SH0152> (recessive)
- l(2)SH0570: l(2)SH0570<SH0570> (recessive)
- tsg: tsg<Sc124> (recessive) PMID:11180803; tsg<Nr15> (recessive) PMID:11180803; tsg<Ta45> (recessive) PMID:11180803; 2 more
- l(2)k02615: l(2)k02615<k02615> (recessive) PMID:9491068
- l(2)E105 (lethal (2) E105): l(2)E105<E105> (recessive) PMID:9331349
- l(2)BV: l(2)BV<unspecified> (recessive)
- l(3)DTS1 (lethal (3) DTS1): l(3)DTS1<1> (dominant, heat sensitive) PMID:4349421
- stv: stv<3> (recessive) PMID:16143622; stv<3c> (recessive) PMID:16143622; stv<00543> (recessive); 4 more
- l(1)I33h29: l(1)I33h29<1>
- EY2-8: EY2-8<xCB204> (recessive) PMID:10655223; EY2-8<EP1160> (recessive) PMID:10655223
- fok: fok<k07614> (recessive)
- IntS3: IntS3<45-71> (recessive) PMID:823073; IntS3<NC28> (recessive); IntS3<Lc> PMID:20382826; 5 more
- elB: elB<d47> PMID:12117809
- l(3)93DFc: l(3)93DFc<E7> (recessive) PMID:8603594
- ded: ded<G371> (recessive) PMID:8060613; ded<I26> (recessive) PMID:8060613
- 2L3090: 2L3090<2L3090> (recessive) PMID:17603107
- l(1)8e3-43: l(1)8e3-43<8e3-43> (recessive)
- lent: lent<1> (recessive) PMID:16415365
- Rpt1: Rpt1<k11110> (recessive); Rpt1<05643> (recessive); Rpt1<k07513> (recessive); 2 more
- wiser: wiser<ts1> (pupal stage, recessive, heat sensitive) PMID:18536996; wiser<ts1> (recessive, third instar larval stage, heat sensitive) PMID:18536996; wiser<PL26> (recessive) PMID:11744370
- 2L3194: 2L3194<2L3194> (recessive) PMID:17603108
- qless: qless<MI08818-GFSTF.0> PMID:25824290; qless<MI08818> PMID:25824290
- l(3)93Cb: l(3)93Cb<2> (recessive) PMID:17246190; l(3)93Cb<3> (recessive) PMID:17246190; l(3)93Cb<6> (recessive) PMID:17246190; 3 more
- ird21: ird21<1> (recessive) PMID:11560896
- mmy: mmy<IK63> PMID:16368930; mmy<IL07> PMID:16368930
- l(2)SH0555: l(2)SH0555<SH0555> (recessive)
- l(3)DTS2: l(3)DTS2<1> (dominant, heat sensitive) PMID:4349421
- hppy: hppy<SH1261> (recessive)
- l(3)S049604: l(3)S049604<S049604> (recessive) PMID:9409831
- Rab11: Rab11<93Bi> (recessive); Rab11<CA07717> PMID:17194782; Rab11<ETo3> PMID:17914057; 15 more
- l(2)SH2023: l(2)SH2023<SH2023> (recessive)
- glec (gliolectin): glec<m98> (recessive) PMID:11714683; glec<m24> (recessive) PMID:11714683
- Spt5 (Spt5): Spt5<W049> (recessive) PMID:15380072
- l(2)SH2112: l(2)SH2112<SH2112> (recessive)
- Dp: Dp<49Fk-1> PMID:38681673; Dp<49Fk-3> (recessive) PMID:3143621; Dp<49Fk-1> (recessive) PMID:3143621; 1 more
- l(2)SH1362: l(2)SH1362<SH1362> (recessive)
- ena: ena<GC5> (recessive) PMID:9693373; ena<GC5> (recessive) PMID:9418863; ena<23> (recessive) PMID:9693373; 4 more
- l(1)12: l(1)12<12> (recessive); l(1)12<28> (recessive); l(1)12<1> (male, heat sensitive) PMID:97511
- CG15365: CG15365<PL104> (recessive) PMID:11744370
- l(2)SH0563: l(2)SH0563<SH0563> (recessive)
- l(2)k10209 (lethal (2) k10209): l(2)k10209<k10209> (recessive); l(2)k10209<k10209> (recessive) PMID:11102372
- l(3)64Cf: l(3)64Cf<2-2> (recessive) PMID:8849893; l(3)64Cf<2-4> (recessive) PMID:8849893
- l(3)64Ch: l(3)64Ch<3-9> (recessive) PMID:8849893
- l(1)1CDc: l(1)1CDc<32:1B6> (recessive) PMID:3923338
- E(br)65: E(br)65<Ebr65> (embryonic stage, recessive) PMID:14668390; E(br)65<Ebr65> (larval stage, recessive) PMID:14668390
- l(2)23Ea: l(2)23Ea<23E> (recessive) PMID:3149250
- l(3)neo16: l(3)neo16<1> (recessive) PMID:2830671
- E(ro<DOM>)2409: E(ro<DOM>)2409<2409> (recessive) PMID:11063695
- l(3)93Fa: l(3)93Fa<2> (recessive) PMID:17246190; l(3)93Fa<1> (recessive) PMID:17246190
- 2L1809: 2L1809<2L1809> (recessive) PMID:17603108
- l(2)SH0416: l(2)SH0416<SH0416> (recessive)
- Rala: Rala<G0138> (pupal stage); Rala<PG89> PMID:17000765; Rala<PG69> PMID:17000765; 7 more
- l(3)SCEI-1: l(3)SCEI-1<SCEI-1> (recessive) PMID:10388822
- l(3)S106605: l(3)S106605<S106605> (recessive)
- px: px<k08134> (recessive) PMID:10471706; px<k08316> (recessive) PMID:10471706; px<k08316> (recessive); 1 more
- S(rux)2C: S(rux)2C<2> (recessive) PMID:9000053; S(rux)2C<1> (recessive) PMID:9000053; S(rux)2C<3> (recessive) PMID:9000053
- l(3)j7A6: l(3)j7A6<j7A6> (recessive); l(3)j7A6<j7A6> (recessive) PMID:10471706
- l(2)44Fm: l(2)44Fm<3> (recessive) PMID:11973305; l(2)44Fm<2> (recessive) PMID:11973305; l(2)44Fm<1> (recessive) PMID:11973305
- l(1)G0490: l(1)G0490<G0490> (recessive)
- 2L2676: 2L2676<2L2676> (recessive) PMID:17603107
- ey: ey<D> (recessive) PMID:14170379; ey<D> (recessive) PMID:11861484; ey<D> (recessive) PMID:2511049; 1 more
- aurB: aurB<35.33> PMID:23948252; aurB<2A43> PMID:23948252
- pb: pb<04498> (recessive); pb<Rev7.HSPB> (recessive) PMID:9215898; pb<Rev13.HSPB> (recessive) PMID:9215898; 4 more
- l(2)4-3A: l(2)4-3A<4-3A> (recessive) PMID:8005412
- l(4)7-M484: l(4)7-M484<7-M484> (recessive) PMID:18245350
- cashew: cashew<28.5> PMID:23450845; cashew<26.5> PMID:23450845; cashew<20.7> PMID:23450845; 1 more
- tweek: tweek<1> (first instar larval stage, recessive) PMID:19640479; tweek<1> (recessive, second instar larval stage) PMID:19640479
- stout: stout<3> (recessive) PMID:2499512; stout<UA104> (recessive) PMID:9832527; stout<4> (recessive) PMID:9832527
- l(3)S108116b: l(3)S108116b<S108116b> (recessive) PMID:9409831
- l(2)k08222: l(2)k08222<k08222> (recessive)
- l(3)SH138: l(3)SH138<SH138> (recessive)
- l(2)05315: l(2)05315<05315> (recessive)
- mew: mew<134> (recessive) PMID:7789263; mew<498> (recessive) PMID:9742153; mew<498> (recessive) PMID:7789263; 9 more
- l(1)1Ff: l(1)1Ff<1> (recessive) PMID:2499512; l(1)1Ff<1> (germline clone, recessive, rescuable maternal effect) PMID:2499512
- l(3)S044823: l(3)S044823<S044823> (recessive)
- l(3)rJ880: l(3)rJ880<rJ880> (recessive) PMID:10471706; l(3)rJ880<rJ880> (recessive)
- l(3)B6: l(3)B6<B6> (recessive) PMID:2838380
- l(2)SH1637: l(2)SH1637<SH1637> (recessive)
- l(2)J27 (lethal (2) J27): l(2)J27<J27> (recessive) PMID:10581287
- l(1)em4: l(1)em4<em9> (recessive) PMID:10791978; l(1)em4<em10> (recessive) PMID:10791978; l(1)em4<em4> (recessive) PMID:10791978
- GluRIIE: GluRIIE<E1> (recessive) PMID:15788778
- corto: corto<420> (recessive) PMID:9463384; corto<420> (recessive) PMID:11810228; corto<00144> (recessive); 12 more
- Sema2a: Sema2a<03021> (recessive) PMID:10471706; Sema2a<03021> (recessive) PMID:8269517; Sema2a<03474> (recessive) PMID:8269517; 2 more
- twr: twr<2> (recessive) PMID:17249042; twr<05614> (recessive); twr<05614> (recessive) PMID:10471706; 2 more
- l(1)air9: l(1)air9<1> (recessive) PMID:1907895
- l(3)64Bb: l(3)64Bb<E17> (recessive) PMID:8208247
- hat: hat<4> (recessive) PMID:17249041; hat<3> (recessive) PMID:17249041; hat<1> (recessive) PMID:17249041; 5 more
- Eps-15: Eps-15<e75> PMID:17620409; Eps-15<unspecified> PMID:17138868; Eps-15<EP2513> (recessive)
- eIF3e: eIF3e<j9E8> (recessive); eIF3e<10547> (recessive); eIF3e<10547> (recessive) PMID:10471706; 3 more
- Syp: Syp<MI02101> PMID:25824290; Syp<03806> (recessive) PMID:10471706; Syp<f03775> (recessive) PMID:23213441; 2 more
- l(1)815-23: l(1)815-23<815-23> (recessive)
- l(2)SH1496: l(2)SH1496<SH1496> (recessive)
- l(3)S011001c: l(3)S011001c<S011001c> (recessive)
- noc: noc<35Ba-1> (recessive) PMID:115744; noc<35Ba-4> (recessive)
- l(1)G0046 (lethal (1) G0046): l(1)G0046<G0046> (recessive)
- l(3)00506: l(3)00506<00506> (recessive); l(3)00506<00506> (recessive) PMID:10471706
- l(2)k09613: l(2)k09613<k09613> (recessive)
- WC1: WC1<WC1> (larval stage, recessive) PMID:9832527; WC1<WC1> (embryonic stage, recessive) PMID:9832527
- l(3)S027344: l(3)S027344<S027344> (recessive)
- l(1)G0209: l(1)G0209<G0209> (pupal stage); l(1)G0209<G0209> (adult stage); l(1)G0209<G0209> (recessive); 1 more
- noose: noose<1> (recessive) PMID:8913753; noose<4> (recessive) PMID:8913753; noose<2> (recessive) PMID:8913753; 1 more
- l(2)61E5: l(2)61E5<61E5> (recessive) PMID:10101121
- tub: tub<7> (maternal effect) PMID:8244004; tub<9> (maternal effect) PMID:8244004; tub<1> (embryonic stage) PMID:6434989; 9 more
- l(1)17Ca: l(1)17Ca<1> (recessive) PMID:1551578
- l(2)SH1225: l(2)SH1225<SH1225> (recessive)
- Hipk: Hipk<4> (recessive) PMID:19013449; Hipk<BG00855> PMID:24931409
- l(1)9Fi: l(1)9Fi<F16> (recessive) PMID:3080355
- l(2)k07521: l(2)k07521<k15216> (recessive) PMID:10471706; l(2)k07521<k07521> (recessive) PMID:10471706
- l(1)14: l(1)14<14> (recessive)
- l(1)L19.1: l(1)L19.1<L19.1> (recessive) PMID:1379333
- l(3)S138815: l(3)S138815<S138815> (recessive)
- EY3-5: EY3-5<xZB970> (recessive) PMID:10655223; EY3-5<xKR845> (recessive) PMID:10655223
- beta-PheRS (Phenylalanyl-tRNA synthetase, beta-subunit): β-PheRS<322> PMID:25427601
- l(2)SH0107: l(2)SH0107<SH0107> (recessive)
- Smg5: Smg5<34Eb-2> (recessive) PMID:7547464; Smg5<34Eb-1> (recessive)
- l(1)63: l(1)63<1> (male, heat sensitive) PMID:97511
- Rbf: Rbf<CR00505-TG4.2> PMID:29565247; Rbf<16> (recessive) PMID:10022834; Rbf<11> (recessive) PMID:10022834; 4 more
- l(2)55Db: l(2)55Db<425-1> (recessive) PMID:8582613
- Vps15: Vps15<unspecified> (recessive) PMID:11560896
- l(3)S104115 (lethal (3) S104115): l(3)S104115<S104115> (recessive)
- MTPAP: MTPAP<C>; MTPAP<D>
- ThrRS: ThrRS<k04203> (recessive) PMID:10471706; ThrRS<k04910> (recessive) PMID:10471706; ThrRS<k04203> (recessive) PMID:9491068; 1 more
- upo: upo<k05916> (recessive)
- dia: dia<9> (maternal effect, recessive) PMID:10751177; dia<k07135> (recessive) PMID:10471706; dia<k07140> (recessive); 9 more
- l(2)M7: l(2)M7<unspecified> (recessive)
- Utx: Utx<Δ> (germline clone, recessive, rescuable maternal effect) PMID:29247011; Utx<1> (recessive) PMID:28701701; Utx<Δ> (recessive) PMID:28701701
- Smox: Smox<C15> (P-stage, recessive) PMID:22563507; Smox<F4> (P-stage, recessive) PMID:22563507; ted<4> (recessive) PMID:17249041; 3 more
- ttv: ttv<00681b> (embryonic stage, rescuable maternal effect) PMID:8978055; ttv<01901> (recessive); ttv<k01106> (recessive); 9 more
- l(1)3Ao (lethal (1) 3Ao): l(1)3Ao<A2.4> (recessive) PMID:1996129
- l(1)16Fm: l(1)16Fm<5374> (recessive) PMID:9872957
- l(3)S052904: l(3)S052904<S052904> (recessive) PMID:9409831
- l(3)73Bg: l(3)73Bg<85> (recessive)
- l(1)43: l(1)43<43> (recessive)
- l(2)k17039: l(2)k17039<k17039> (recessive)
- l(3)neo54: l(3)neo54<1> (recessive) PMID:2830671; l(3)neo54<1> (recessive) PMID:10471706
- kn: kn<col-1> (recessive) PMID:10477305; kn<col-1> (recessive) PMID:28017372; kn<col-1> (recessive) PMID:10375526; 2 more
- l(2)SH0230: l(2)SH0230<SH0230> (recessive)
- l(2)24EFd: l(2)24EFd<1> (recessive)
- Dek: Dek<04154> (recessive); Dek<05> (recessive); Dek<04154> (recessive) PMID:10471706; 1 more
- rl: rl<unspecified> (recessive) PMID:11063697; rl<17C1> (recessive) PMID:8770593; rl<IR37> (recessive) PMID:9223313; 40 more
- l(2)SH1775: l(2)SH1775<SH1775> (recessive)
- l(1)10Bm: l(1)10Bm<1> (recessive) PMID:2499512; l(1)10Bm<1> (recessive) PMID:6408464
- tlc: tlc<4>
- l(2)SH1089: l(2)SH1089<SH1089> (recessive)
- l(1)A27.2: l(1)A27.2<A27.2> (recessive) PMID:1379333
- Gfat1: Gfat1<Z352> PMID:35159258; Gfat1<Z1914> PMID:35159258; Gfat1<I400-8> PMID:35159258; 5 more
- Pale: Pale<1> (recessive)
- CG15047: CG15047<PG137> (recessive) PMID:11744370
- ifm(2)RU3: ifm(2)RU3<l5> (recessive) PMID:10471711; ifm(2)RU3<l6> (recessive) PMID:10471711; ifm(2)RU3<l7> (recessive) PMID:10471711
- l(3)93Di (lethal (3) 93Di): l(3)93Di<2> (recessive) PMID:17246190; l(3)93Di<3> (recessive) PMID:17246190; l(3)93Di<1> (recessive) PMID:17246190
- l(3)S052001: l(3)S052001<S052001> (recessive) PMID:9409831
- l(2)SH0664: l(2)SH0664<SH0664> (recessive)
- Gsc::hry: Gsc::hry<hb.PJ> (female) PMID:10022895; Gsc::hry<GEH17.hb> (female) PMID:10022895
- l(3)S090605: l(3)S090605<S090605> (recessive) PMID:9409831
- SsRbeta: SsRβ<s1939> (recessive); SsRβ<s1939> (recessive) PMID:10471706
- drd: drd<2> PMID:17246331; drd<x4> PMID:18719404; drd<1> (recessive) PMID:8494644; 6 more
- atms: atms<rK509> (recessive) PMID:8798144; atms<02466> (recessive); atms<rK509> (recessive) PMID:10471706; 3 more
- l(3)L4222a (lethal (3) L4222a): l(3)L4222a<L4222a> (recessive) PMID:10471706
- mir-190: mir-190<KO> (recessive) PMID:25535920
- l(3)S033702a: l(3)S033702a<S033702a> (recessive) PMID:9409831
- MESR4: MESR4<CB04813> PMID:17194782
- Ada3: Ada3<3> PMID:2116353; Ada3<2> PMID:2116353
- l(3)S011832: l(3)S011832<S011832> (recessive); l(3)S011832<S011832> (recessive) PMID:9409831
- l(3)S026220b: l(3)S026220b<S026220b> (recessive) PMID:9409831
- msk: msk<4> (larval stage, recessive) PMID:12242240; msk<5> (larval stage, recessive) PMID:12242240; msk<2> (larval stage, recessive) PMID:12242240; 7 more
- l(2)DTS91: l(2)DTS91<1> (dominant, heat sensitive); l(2)DTS91<1> (dominant, heat sensitive) PMID:1634999; l(2)DTS91<1> (dominant, heat sensitive) PMID:28305337; 1 more
- l(2)SH0443: l(2)SH0443<SH0443> (recessive)
- l(2)SH1060: l(2)SH1060<SH1060> (recessive)
- DTD44.4: DTD44.4<44.4> (recessive) PMID:11156991
- l(3)93Bd: l(3)93Bd<1> (recessive)
- ric8a: ric8a<G0397> (recessive); ric8a<1> (recessive, second instar larval stage) PMID:16228011; ric8a<G0397> PMID:16228010; 1 more
- L: L<03563> (recessive) PMID:10471706; L<2> (recessive) PMID:15976174; L<03563> (recessive)
- l(3)84Ei: l(3)84Ei<1> PMID:1901816
- l(1)ESHS38: l(1)ESHS38<1> (recessive) PMID:3923338
- enc: enc<R17> (maternal effect, recessive, cold sensitive) PMID:9428416
- l(1)G0140: l(1)G0140<G0140> (recessive)
- l(1)2Bu: l(1)2Bu<1> (recessive)
- l(1)N9: l(1)N9<1> (recessive)
- l(2)SH0620: l(2)SH0620<SH0620> (recessive)
- SmD1: SmD1<CB02932> PMID:17194782; SmD1<SH003> (recessive)
- l(2)47A9-6: l(2)47A9-6<TH53> (recessive); l(2)47A9-6<BM212> (recessive); l(2)47A9-6<TH72> (recessive); 2 more
- l(2)SH1602: l(2)SH1602<SH1602> (recessive)
- sov: sov<EA42> (recessive) PMID:7768440; sov<ML150> (recessive) PMID:7768440; sov<ML185> (recessive) PMID:7768440; 2 more
- l(2)SH0124: l(2)SH0124<SH0124> (recessive)
- l(1)G0451: l(1)G0451<G0451> (recessive)
- Lim1: Lim1<E12> PMID:10534618; Lim1<E8> PMID:10534618
- LanB1: LanB1<0987-G4> PMID:40237576; LanB1<k05404> (recessive) PMID:10471706; LanB1<k05404> (recessive); 2 more
- l(3)S123208: l(3)S123208<S054211> (recessive) PMID:9409831; l(3)S123208<S054211> (recessive); l(3)S123208<S128202> (recessive) PMID:9409831; 4 more
- IKKepsilon: IKKε<5> (recessive) PMID:9649534; IKKε<2> (recessive) PMID:9649534; IKKε<1> (recessive) PMID:9649534; 2 more
- l(2)SH0194: l(2)SH0194<SH0194> (recessive)
- l(2)SH2211: l(2)SH2211<SH2211> (recessive)
- Rpn10: Rpn10<Pw+> PMID:21973017; Rpn10<Pw+> PMID:22364263; Rpn10<Pw+> (pupal stage) PMID:12584246
- l(2)CA61: l(2)CA61<VS> (recessive); l(2)CA61<b> (recessive)
- l(3)L0021: l(3)L0021<L0021> (recessive); l(3)L0021<L0021> (recessive) PMID:10471706
- eEF1alpha1: eEF1α1<00248> (recessive) PMID:9584098; eEF1α1<01275> (recessive) PMID:9584098; eEF1α1<k06102> (recessive) PMID:10471706; 7 more
- tay: tay<EM34> PMID:18446784; tay<EM26> (recessive) PMID:8943042; tay<EM26> (recessive); 9 more
- Idh3b: Idh3b<CB03836> PMID:17194782
- l(2)SH2020: l(2)SH2020<SH2020> (recessive)
- sd-2: sd-2<16> (embryonic stage, recessive) PMID:14504225; sd-2<16> (larval stage, recessive) PMID:14504225
- Pkn (Protein kinase N): Pkn<k11209> (recessive); Pkn<06736> PMID:17507675; Pkn<1> PMID:8045382; 2 more
- l(3)SH115: l(3)SH115<SH115> (recessive)
- l(1)1Bl: l(1)1Bl<1> (recessive) PMID:6411520
- l(3)85Ak: l(3)85Ak<850-1> (recessive) PMID:8582613
- Mettl5: Mettl5<CB04503> PMID:17194782
- shg: shg<R69> PMID:20184661; shg<CB02169> PMID:17194782; shg<k10220> (recessive); 6 more
- Su(var)2-4: Su(var)2-4<01> (recessive) PMID:2505058
- stai (stathmin): stai<rdtp> (recessive)
- Su(Mir)3D1-1: Su(Mir)3D1-1<3D1-1> PMID:21625003
- l(2)SH2244: l(2)SH2244<SH2244> (recessive)
- Ras64B: Ras64B<Val14> (maternal effect) PMID:2838380
- l(2)k07219: l(2)k07219<k07219> (recessive)
- l(2)SH0770: l(2)SH0770<SH0770> (recessive)
- l(1)19Ca: l(1)19Ca<3> (recessive) PMID:6408464; l(1)19Ca<M127> (recessive) PMID:6415474; l(1)19Ca<M232> (recessive) PMID:6415474; 2 more
- l(2)SH0575: l(2)SH0575<SH0575> (recessive)
- l(2)39Aa (lethal (2) 39Aa): l(2)39Aa<M552> PMID:17249097; l(2)39Aa<C738> PMID:17249097; l(2)39Aa<A59> PMID:17249097
- l(3)78Ab: l(3)78Ab<1> (recessive)
- alphaTub84D (alpha-Tubulin at 84D): αTub84D<KO> PMID:29122984
- misn: misn<L201> (recessive) PMID:8060613; misn<M176> (recessive) PMID:8060613; misn<S081603> (recessive) PMID:9409832; 3 more
- l(3)95BCa: l(3)95BCa<F6.11> (recessive)
- E(To)10: E(To)10<10> (recessive) PMID:11454766
- l(3)03076: l(3)03076<03076> (recessive)
- l(3)ry141: l(3)ry141<1> (recessive) PMID:1849859
- l(3)63Db: l(3)63Db<96> (recessive); l(3)63Db<200> (recessive)
- wg: wg<en11> (recessive) PMID:7555709; wg<04894> (recessive); wg<04894> (recessive) PMID:10471706; 22 more
- mir-1: mir-1<KO> (recessive) PMID:25535920; mir-1<Δ31kb> (embryonic stage) PMID:16357195; mir-1<Δ31kb> (larval stage) PMID:16357195
- sbb: sbb<k00702> (recessive) PMID:10471706; sbb<k00702> (recessive); sbb<2> (recessive) PMID:10804172; 14 more
- l(3)S085301 (lethal (3) S085301): l(3)S085301<S085301> (recessive)
- l(2)SH0499: l(2)SH0499<SH0499> (recessive)
- l(3)psg18: l(3)psg18<psg18> (recessive) PMID:24170736
- ddt: ddt<1> (conditional) PMID:23555814
- l(2)CA6 (lethal (2) CA6): l(2)CA6<SF27> (recessive) PMID:115744; l(2)CA6<SF24> (recessive) PMID:115744; l(2)CA6<SF3> (recessive) PMID:115744
- l(3)rK145: l(3)rK145<rK145> (recessive) PMID:10471706
- snama: snama<rQ313> (recessive) PMID:10471706; snama<rQ313> (recessive) PMID:15733535
- l(2)SH1708: l(2)SH1708<SH1708> (recessive)
- SmB: SmB<SH0509> PMID:31597093; SmB<SH0509> (recessive); SmB<BG02775> PMID:31597093; 1 more
- psq (pipsqueak): psq<rum> (embryonic stage, germline clone, maternal effect, recessive) PMID:15166158; psq<rum> (embryonic stage, maternal effect, recessive) PMID:15166158; psq<KG00811> (recessive) PMID:16648592; 4 more
- PI31: PI31<KO> (pupal stage, recessive) PMID:21529711; PI31<KO> (late third instar larval stage, recessive) PMID:21529711
- Alg-2: Alg-2<MI00909> PMID:25824290
- l(2)K2: l(2)K2<2> (recessive)
- r: r<M12> (rescuable maternal effect); r<M9> (rescuable maternal effect); r<CS1> (cold sensitive) PMID:6114002; 13 more
- fray: fray<07551> (recessive) PMID:10471706; fray<s2427> (recessive); fray<s2427> (recessive) PMID:10471706; 2 more
- tap: tap<j2B12> (recessive) PMID:10471706; tap<j2B12> (recessive); tap<01658> (recessive)
- l(4)102CDc: l(4)102CDc<5> (recessive) PMID:14170379; l(4)102CDc<5> (recessive) PMID:5569209; l(4)102CDc<3> (recessive) PMID:14170379; 5 more
- fs(1)Ya: fs(1)Ya<2> (maternal effect, recessive) PMID:8601487; fs(1)Ya<5> (maternal effect, recessive) PMID:8601487; fs(1)Ya<14-77> (maternal effect, recessive) PMID:8601487; 4 more
- l(1)G0203: l(1)G0203<G0203> (recessive); l(1)G0203<G0203> (pharate adult stage); l(1)G0203<G0203> (pupal stage)
- l(2)45Ab: l(2)45Ab<3> (recessive) PMID:11973305
- Faa: Faa<unspecified> (recessive) PMID:7789770; Faa<A9> (recessive); Faa<B5> (recessive)
- l(2)SH2139: l(2)SH2139<SH2139> (recessive)
- Ssu72: Ssu72<PL47#2> (recessive) PMID:11744370
- l(2)PN-11: l(2)PN-11<PN-11> (recessive) PMID:6799288
- RpLP0: RpLP0<01544> (recessive) PMID:10471706; RpLP0<01544> (recessive) PMID:9832526
- l(1)G0256: l(1)G0256<G0256> (embryonic stage); l(1)G0256<G0256> (larval stage)
- Col4a1: Col4a1<A109.1F2> (recessive) PMID:8725239; Col4a1<b-17> (dominant, heat sensitive) PMID:31623094; Col4a1<DCS-L23> (recessive) PMID:22037604; 46 more
- Pal1: Pal1<3> (recessive)
- RpS3 (Ribosomal protein S3): RpS3<Plac92> (recessive) PMID:9539436; RpS3<Plac92> (recessive) PMID:9657151
- CG13014: CG13014<PG169> (recessive) PMID:11744370
- l(2)SH2067: l(2)SH2067<SH2067> (recessive)
- E(To)1: E(To)1<1> (recessive) PMID:11454766
- Su(var)2-HP2 (Su(var)2-HP2): Su(var)2-HP2<Q2259X> PMID:16980400; Su(var)2-HP2<R920X> PMID:16980400; Su(var)2-HP2<R2750X> PMID:16980400; 11 more
- l(3)S007708: l(3)S007708<S007708> (recessive) PMID:9409831
- Rack1: Rack1<1.8> (larval stage, recessive) PMID:17584887; Rack1<1.8> (embryonic stage, germline clone) PMID:17584887
- Nrx-IV: Nrx-IV<4865> (recessive) PMID:8978610; Nrx-IV<4025> (recessive) PMID:8978610; Nrx-IV<4304> (recessive) PMID:8978610; 9 more
- bsd (back seat driver): bsd<3a22a> (recessive) PMID:24614804
- l(2)SH1936: l(2)SH1936<SH1936> (recessive)
- l(2)NC30: l(2)NC30<NC30> (recessive)
- piwi: piwi<1> (non-rescuable maternal effect) PMID:9851978
- l(3)S114602: l(3)S114602<S114602> (recessive) PMID:9409831
- l(2)k02505: l(2)k02505<k02505> (recessive)
- bs: bs<Ebr292> (embryonic stage, recessive) PMID:14668390; bs<Ebr292> (larval stage, recessive) PMID:14668390; bs<03267> (recessive) PMID:10471706; 11 more
- l(3)F58: l(3)F58<F58> (recessive) PMID:16749923
- Glut4EF: Glut4EF<A1> (recessive) PMID:18245850
- l(1)A14: l(1)A14<A14> (recessive)
- l(3)03719: l(3)03719<03719> (embryonic stage, maternal effect) PMID:8978055; l(3)03719<j3B3> (recessive) PMID:10471706; l(3)03719<03719> (recessive) PMID:8798144; 3 more
- Su(Mir)3C2-1: Su(Mir)3C2-1<3C2-1> PMID:21625003
- l(2)s4199: l(2)s4199<s4199> (recessive)
- l(3)neo47: l(3)neo47<1> (recessive) PMID:2830671
- l(2)SH1513: l(2)SH1513<SH1513> (recessive)
- l(2)49Fp: l(2)49Fp<32> (recessive) PMID:9668104
- barr: barr<k04912> (recessive) PMID:7789767; barr<k08103> (recessive) PMID:10471706; barr<k14014> (recessive) PMID:10471706; 4 more
- l(2)SH0023: l(2)SH0023<SH0023> (recessive)
- l(2)SH0213: l(2)SH0213<SH0213> (recessive)
